Organism: Bos taurus
Source: Gene Ontology annotations
Aspect: biological process
Evidence codes: IBA biological aspect of ancestor; IDA direct assay; IEA electronic annotation

Genes annotated directly (6):
- APOA4 (apolipoprotein A4): involved in, IEA
- CAT (catalase): involved in, IDA PMID:6946424; IEA; IBA
- GPX1 (glutathione peroxidase 1): involved in, IDA PMID:23507046; IBA; IEA
- LPO (lactoperoxidase): involved in, IDA PMID:562752; IEA
- MPO (myeloperoxidase): involved in, IEA
- PXDN (peroxidasin): involved in, IEA

Genes annotated directly: involved in, IBA (6):
GPX3 PRDX1 PRDX2 PRDX3 PRDX4 PRDX5

GO term: hydrogen peroxide catabolic process
The chemical reactions and pathways resulting in the breakdown of hydrogen peroxide (H2O2).
Identifier: GO:0042744
Synonyms: H2O2 catabolic process; hydrogen peroxide breakdown; hydrogen peroxide catabolism; hydrogen peroxide degradation
Parent terms: is a catabolic process; is a hydrogen peroxide metabolic process
